Disease: mirror movements 2
Species: Homo sapiens
Database: Alliance of Genome Resources disease annotations
Description: A congenital mirror movement disorder that has material basis in heterozygous mutation in the RAD51 gene on chromosome 15q15.
Identifier: DOID:0070637
Synonyms: MRMV2
Parent terms: is a autosomal dominant disease; is a congenital mirror movement disorder; is a Dyskinesias
Evidence codes: IAGP association of genotype and phenotype

Associated genes (1):
- RAD51 (RAD51 recombinase): implicated, IAGP
